# protein O-acetylglucosaminyltransferase activity

Organism: Xenopus laevis
Source: Gene Ontology annotations
Aspect: molecular function
Evidence codes: IEA electronic annotation; ISS sequence or structural similarity

Catalysis of the reaction: UDP-N-acetyl-D-glucosamine + [protein]-L-serine = UDP + [protein]-3-O-(N-acetyl-D-glucosaminyl)-L-serine, or UDP-N-acetyl-D-glucosamine + [protein]-L-threonine = UDP + [protein]-3-O-(N-acetyl-D-glucosaminyl)-L-threonine.

Genes annotated directly (2):
- eogt.L (EGF domain-specific O-linked N-acetylglucosamine (GlcNAc) transferase L homeolog): enables, IEA; ISS
- ogt.L (O-linked N-acetylglucosamine (GlcNAc) transferase L homeolog): enables, IEA

Identifier: GO:0097363
Synonyms: O-GlcNAc transferase; O-linked N-acetylglucosaminyltransferase; OGTase; protein O-GlcNAc transferase activity; UDP-N-acetyl-D-glucosamine:protein-O-beta-N-acetyl-D-glucosaminyl transferase
Parent terms: is a acetylglucosaminyltransferase activity; is a catalytic activity, acting on a protein
